microRNA: hsa-miR-29c
Species: Homo sapiens
Database: miRecords validated targets

Validated targets (14):
- CDC42 (cell division cycle 42): PMID 19079265
- COL15A1 (collagen type XV alpha 1 chain): PMID 18390668
- COL1A1 (collagen type I alpha 1 chain): PMID 18390668
- COL1A2 (collagen type I alpha 2 chain): PMID 18390668
- COL3A1 (collagen type III alpha 1 chain): PMID 18390668
- COL4A1 (collagen type IV alpha 1 chain): PMID 18390668
- COL4A2 (collagen type IV alpha 2 chain): PMID 18390668
- DNMT3A (DNA methyltransferase 3 alpha): PMID 17890317
- DNMT3B (DNA methyltransferase 3 beta): PMID 17890317
- FBN1 (fibrillin 1): PMID 18390668
- LAMC1 (laminin subunit gamma 1): PMID 18390668
- PIK3R1 (phosphoinositide-3-kinase regulatory subunit 1): PMID 19079265
- SRSF10 (serine and arginine rich splicing factor 10): PMID 18390668
- TDG (thymine DNA glycosylase): PMID 18390668
